Organism: Rattus norvegicus
Source: Alliance of Genome Resources disease annotations
Evidence codes: IDA direct assay; IEA electronic annotation; IEP expression pattern

Associated genes (37):
- Adipoq (adiponectin, C1Q and collagen domain containing): marker, IEP PMID:17161219
- Anxa1 (annexin A1): marker, IEP PMID:9022675
- Anxa2 (annexin A2): marker, IEP PMID:9022675
- Anxa5 (annexin A5): marker, IEP PMID:9022675
- Apoa1 (apolipoprotein A1): implicated, IDA PMID:1466661
- Apoa2 (apolipoprotein A2): marker, IEP PMID:1466661
- Apoc3 (apolipoprotein C3): implicated, IDA PMID:8429259
- Bdh1 (3-hydroxybutyrate dehydrogenase 1): marker, IEP PMID:3422549
- Cab39 (calcium binding protein 39): marker, IEP PMID:18669938
- Casp3 (caspase 3): marker, IEP PMID:17394799
- Cat (catalase): marker, IEP PMID:19914224
- Cp (ceruloplasmin): marker, IEP PMID:18210749
- Cs (citrate synthase): implicated, IDA PMID:15817832
- Ctsl (cathepsin L): marker, IEP PMID:19777444
- Gpx1 (glutathione peroxidase 1): implicated, IDA PMID:19914224
- Gsr (glutathione-disulfide reductase): marker, IEP PMID:25242845
- Hmox1 (heme oxygenase 1): marker, IEP PMID:23623788
- Igf1r (insulin-like growth factor 1 receptor): marker, IEP PMID:17447016
- Il10 (interleukin 10): marker, IEP PMID:24534949
- Mb (myoglobin): marker, IEP PMID:25098716
- Mcm7 (minichromosome maintenance complex component 7): marker, IEP PMID:17394799
- Mthfr (methylenetetrahydrofolate reductase): marker, IEP PMID:7990714
- Nr1d1 (nuclear receptor subfamily 1, group D, member 1): marker, IEP PMID:1315530
- Pcsk1 (proprotein convertase subtilisin/kexin type 1): marker, IEP PMID:15291740; IEP PMID:16497799
- Ppargc1a (PPARG coactivator 1 alpha): marker, IEP PMID:18669938
- RT1-B (RT1 class II, locus B): implicated via orthology, IEA based on HLA-DQB1 (Hsa)
- RT1-Bb (RT1 class II, locus Bb): implicated via orthology, IEA based on HLA-DQB1 (Hsa)
- Serpina7 (serpin family A member 7): marker, IEP PMID:2505856
- Serpine1 (serpin family E member 1): marker via orthology, IEA based on SERPINE1 (Hsa)
- Slc34a1 (solute carrier family 34 member 1): marker, IEP PMID:10098486
- Slc9a1 (solute carrier family 9 member A1): marker, IEP PMID:12039959
- Sod1 (superoxide dismutase 1): implicated, IDA PMID:22476324
- Stk11 (serine/threonine kinase 11): marker, IEP PMID:18669938
- Tshr (thyroid stimulating hormone receptor): implicated via orthology, IEA based on tshr (Dre)
- Ucp3 (uncoupling protein 3): marker, IEP PMID:17012607
- Ugt1a1 (UDP glucuronosyltransferase family 1 member A1): marker, IEP PMID:14620509
- Vim (vimentin): marker, IEP PMID:17306450

Further genes annotated to more specific terms (59):
- Adrb2 (adrenoceptor beta 2)
- Btnl2 (butyrophilin-like 2)
- C4a (complement C4A (Rodgers blood group))
- C4b (complement C4B)
- Ca1 (carbonic anhydrase 1)
- Ccl12 (C-C motif chemokine ligand 12)
- Ccl2 (C-C motif chemokine ligand 2)
- Cd40 (CD40 molecule)
- Cd40lg (CD40 ligand)
- Ctla4 (cytotoxic T-lymphocyte-associated protein 4)
- Cyp1a1 (cytochrome P450, family 1, subfamily a, polypeptide 1)
- Dnmt1 (DNA methyltransferase 1)
- Esr2 (estrogen receptor 2)
- Fas (Fas cell surface death receptor)
- Fkbp1b (FKBP prolyl isomerase 1B)
- Gc (vitamin D binding protein)
- Gstp1 (glutathione S-transferase pi 1)
- H2-m10.6l (histocompatibility 2, M region locus 10.6 like)
- Icam1 (intercellular adhesion molecule 1)
- Ifng (interferon gamma)
- Igf1 (insulin-like growth factor 1)
- Il13 (interleukin 13)
- Il17a (interleukin 17A)
- Il18 (interleukin 18)
- Il1a (interleukin 1 alpha)
- Il1b (interleukin 1 beta)
- Il1rn (interleukin 1 receptor antagonist)
- Il2 (interleukin 2)
- Il23r (interleukin 23 receptor)
- Il3 (interleukin 3)
- Il6 (interleukin 6)
- Il6r (interleukin 6 receptor)
- Itgb3 (integrin subunit beta 3)
- Kif1a (kinesin family member 1A)
- Lta (lymphotoxin alpha)
- mt-Cytb (cytochrome b, mitochondrial)
- Ogg1 (8-oxoguanine DNA glycosylase)
- Pparg (peroxisome proliferator-activated receptor gamma)
- Ptpn22 (protein tyrosine phosphatase, non-receptor type 22)
- RT1-A1 (RT1 class Ia, locus A1)
- RT1-A2 (RT1 class Ia, locus A2)
- RT1-Ba (RT1 class II, locus Ba)
- RT1-CE1 (RT1 class I, locus1)
- RT1-CE11 (RT1 class I, locus CE11)
- RT1-CE14 (RT1 class I, locus CE14)
- RT1-CE16 (RT1 class I, locus CE16)
- RT1-CE2 (RT1 class I, locus CE2)
- RT1-Db1 (RT1 class II, locus Db1)
- RT1-Db2 (RT1 class II, locus Db2)
- RT1-M10-ps4 (RT1 class I, locus M10, pseudogene 4)
- RT1-M2 (RT1 class Ib, locus M2)
- RT1-S3 (RT1 class Ib, locus S3)
- Slc25a16 (solute carrier family 25 member 16)
- Tg (thyroglobulin)
- Thrb (thyroid hormone receptor beta)
- Tnf (tumor necrosis factor)
- Tp53 (tumor protein p53)
- Vdr (vitamin D receptor)
- Vegfa (vascular endothelial growth factor A)

Disease: hyperthyroidism
A thyroid gland disease that involves an over production of thyroid hormone.
Identifier: DOID:7998
Synonyms: hyperthyroid; overactive thyroid; primary hyperthyroidism
Parent terms: is a thyroid gland disease
Child terms with annotated genes: nonautoimmune hyperthyroidism (1); familial gestational hyperthyroidism (1); selective pituitary thyroid hormone resistance (1); Graves' disease (66); thyrotoxicosis (2)
